Organism: Mus musculus
Source: TISSUES (Jensen lab), knowledge channel; confidence from 1 to 5
Aspect: BrendaTissueOBO

Genes annotated directly (1):
- Tssk3 (testis-specific serine kinase 3): confidence 4, UniProtKB-RC

Further genes annotated to more specific terms (25):
Zar1, Dppa3, Oosp2, Henmt1, Ybx1, Khdc1c, Timm8a2, Vrtn, Plcg1, Cfap53, Trappc3l, Rnf17, Nrn1l, Plcb1, Spam1, Dynlrb1, Spag6l, Srbd1, Zfr, Oosp1, Odf2, Obox7, Recql, Ccnh, Dscc1

Term: germ cell
1. A gamete (as an egg or sperm cell) or one of its antecedent cells. 2. A mature male or female germ cell usually possessing a haploid chromosome set and capable of initiating formation of a new diploid individual by fusion with a gamete of the opposite sex.
Identifier: BTO:0000535
Parent terms: part of reproductive system
Child terms with annotated genes: oocyte (19); spermatocyte (3); spermatozoon (3)
